Organism: Homo sapiens
Source: Harmonizome dataset GO Biological Process Annotations 2015
Set type: biological process

Genes (23):
ACACA ACACB AQP1 CPT1A CPT1B CPT2 PRKAA2 PRKAB2 PRKAG2 RHAG RHBG RHCE RHCG RHD SLC12A2 SLC18A3 SLC22A1 SLC22A16 SLC22A3 SLC22A4 SLC22A5 SLC25A20 SLC6A3

Gene list: ammonium transmembrane transport
The directed movement of ammonium across a membrane by means of some agent such as a transporter or pore. Ammonium is the cation NH4+. (Gene Ontology, GO_0072488)
Link: http://amigo.geneontology.org/amigo/term/GO:0072488
